SK-7068
Homo sapiens, Probes & Drugs

Targets (11):
- HDAC1 (histone deacetylase 1): cellular pActivity 6.69
- HDAC10 (histone deacetylase 10): cellular pActivity 6.69
- HDAC11 (histone deacetylase 11): cellular pActivity 6.69
- HDAC2 (histone deacetylase 2): cellular pActivity 6.69
- HDAC3 (histone deacetylase 3): cellular pActivity 6.69
- HDAC4 (histone deacetylase 4): cellular pActivity 6.69
- HDAC5 (histone deacetylase 5): cellular pActivity 6.69
- HDAC6 (histone deacetylase 6): cellular pActivity 6.69
- HDAC7 (histone deacetylase 7): cellular pActivity 6.69
- HDAC8 (histone deacetylase 8): cellular pActivity 6.69
- HDAC9 (histone deacetylase 9): cellular pActivity 6.69
